termination of signal transduction
Homo sapiens, Gene Ontology annotations

The signaling process in which signal transduction is brought to an end rather than being reversibly modulated.

Identifier: GO:0023021
Parent terms: is a negative regulation of signal transduction
Aspect: biological process
Evidence codes: IMP mutant phenotype

Genes annotated directly (3):
- GBA1 (glucosylceramidase beta 1): involved in, IMP PMID:19279008
- PRKCD (protein kinase C delta): involved in, IMP PMID:19279008
- SMPD1 (sphingomyelin phosphodiesterase 1): involved in, IMP PMID:19279008
